Disease: Eiken syndrome
Species: Danio rerio
Database: Alliance of Genome Resources disease annotations
Description: A bone development disease characterized by severely delayed ossification primarily of the epiphyses, pelvis, hands, and feet and abnormal bone modeling of the hands and feet that has material basis in homozygous or compound heterozygous mutation in the PTHR1 gene on chromosome 3p21.31.
Identifier: DOID:0111732
Synonyms: bone modeling defect of hands and feet; Eiken skeletal dysplasia
Parent terms: is a autosomal recessive disease; is a osteochondrodysplasia; is a Congenital Foot Deformities; is a Congenital Hand Deformities
Evidence codes: IEA electronic annotation

Associated genes (1):
- pth1r (parathyroid hormone 1 receptor): implicated via orthology, IEA based on PTH1R (Hsa)
